thrombocytosis
Homo sapiens, Rat Genome Database disease ontology annotations

A blood platelet disease that is characterized by the presence of high platelet counts in the blood.

Identifier: DOID:2228
Synonyms: thrombocythaemia; thrombocythemia; thrombocythemias; thrombocytoses
Parent terms: is a myeloid neoplasm; is a blood platelet disease
Child terms with annotated genes: essential thrombocythemia (16); Thrombocythemia 3 (1); Thrombocythemia 2 (2)
Evidence codes: EXP inferred from experiment; IAGP association of genotype and phenotype; IDA direct assay; IEP expression pattern; ISO sequence orthology

Genes annotated directly (12):
- AFG2A (AAA ATPase AFG2A): IAGP from ClinVar PMID:25741868
- ANTXR2 (ANTXR cell adhesion molecule 2): IAGP from ClinVar PMID:12973667
- CALR (calreticulin): EXP from CTD; IAGP PMID:26608331
- CPB2 (carboxypeptidase B2): IEP PMID:16244771
- EPOR (erythropoietin receptor): ISO PMID:8400289
- IL1B (interleukin 1 beta): IDA PMID:2265245
- JAK2 (Janus kinase 2): EXP from CTD PMID:19287382; IAGP PMID:15781101; IAGP PMID:22467227; 1 more
- MPL (MPL proto-oncogene, thrombopoietin receptor): EXP from CTD PMID:15813844; IAGP PMID:19036112
- PPP2R1A (protein phosphatase 2 scaffold subunit Aalpha): IAGP from ClinVar PMID:25741868
- SH2B3 (SH2B adaptor protein 3): EXP from CTD; IAGP from ClinVar; IAGP from ClinVar PMID:25741868
- THPO (thrombopoietin): EXP from CTD PMID:15813844; IAGP from ClinVar | susceptibility, IAGP PMID:9694695
- TRMT1 (tRNA methyltransferase 1): IAGP from ClinVar PMID:25741868

Further genes annotated to more specific terms (12):
CD36, CD40LG, ELANE, FGF2, IFNA2, MT-TK, MYB, PDGFA, PDGFB, TGFB1, VCAM1, VWF
